Organism: Danio rerio
Source: FishEnrichr library GO Cellular Component 2018
Set type: genes annotated to a Gene Ontology cellular component

Genes (18):
acot8, gnpat, hmgcra, hmgcrb, ide, lonp2, pex1, pex10, pex11a, pex11b, pex13, pex14, pex16, pex5, pex5la, pex5lb, pex6, si:ch73-21k16

Gene set: peroxisomal part (GO:0044439)
